# regulatory ncRNA-mediated gene silencing

Organism: Mus musculus
Source: Gene Ontology annotations
Aspect: biological process
Further genes annotated only to more specific terms: 433
Evidence codes: IBA biological aspect of ancestor; IEA electronic annotation; IMP mutant phenotype; ISO sequence orthology; ISS sequence or structural similarity

A process in which an regulatory non-coding RNA molecule reduces expression of target genes. This can occur pre-transcriptionally by assembly of heterochromatin and prevention of transcription or co- or post-transcriptionally by targeting RNAs for degradation or by interfering with splicing or translation. This process starts once the inhibitory RNA molecule has been transcribed, and includes processing of the RNA such as cleavage, modifications, transport from the nucleus to the cytoplasm, loading onto the RISC complex, and the effect on transcription or translation.

Genes annotated directly (14):
- Ago2 (argonaute RISC catalytic subunit 2): involved in, IMP PMID:19716330; IEA
- Ago3 (argonaute RISC catalytic subunit 3): involved in, IEA
- Cnot7 (CCR4-NOT transcription complex, subunit 7): involved in, IMP PMID:19716330
- Exd1 (exonuclease 3'-5' domain containing 1): involved in, IMP PMID:26669262
- Fkbp6 (FK506 binding protein 6): involved in, IMP PMID:22902560
- Mael (maelstrom spermatogenic transposon silencer): involved in, IMP PMID:18694567
- Pabpc1 (poly(A) binding protein, cytoplasmic 1): involved in, IMP PMID:19716330
- Piwil1 (piwi-like RNA-mediated gene silencing 1): involved in, ISS; IBA
- Piwil2 (piwi-like RNA-mediated gene silencing 2): involved in, IMP PMID:17446352; IMP PMID:18381894; IBA
- Piwil4 (piwi-like RNA-mediated gene silencing 4): involved in, IBA
- Snd1 (staphylococcal nuclease and tudor domain containing 1): involved in, IEA
- Tnrc6a (trinucleotide repeat containing 6a): involved in, ISS
- Tnrc6b (trinucleotide repeat containing 6b): involved in, IEA; ISO
- Trim71 (tripartite motif-containing 71): involved in, IEA

Identifier: GO:0031047
Synonyms: RNA-dependent gene silencing
Parent terms: is a negative regulation of gene expression
Child terms with annotated genes: regulatory ncRNA-mediated heterochromatin formation (29); regulatory ncRNA-mediated post-transcriptional gene silencing (381); regulatory ncRNA processing (59); RISC complex assembly (12)
